Organism: Caenorhabditis elegans
Source: WormBase phenotype annotations

Genes whose perturbation gives this phenotype (408):
- abce-1: (RNAi) WBPaper00024497; (RNAi) WBPaper00029258
- acaa-2: (RNAi) WBPaper00006051
- adn-1: (allele) WB:WBVar00241510
- adt-2: (allele) WBPaper00038069; (RNAi) WBPaper00005654; (RNAi) WBPaper00006395
- aha-1: (RNAi) WBPaper00006395
- apa-2: (allele) WBPaper00042286
- apb-3: (RNAi) WBPaper00026639
- apd-3 (AP-3 complex subunit delta;AP-3 complex subunit delta domain-containing protein): (RNAi) WBPaper00026639
- apm-3: (RNAi) WBPaper00026639
- appg-1: (RNAi) WBPaper00029258
- aps-3: (RNAi) WBPaper00026639
- B0412.6: (RNAi) WBPaper00004403
- B0412.7: (RNAi) WBPaper00004403
- bir-1: (RNAi) WBPaper00005853
- bli-3: (allele) WBPaper00005747; (RNAi) WBPaper00004651; (RNAi) WBPaper00004841; 1 more
- bli-4: (RNAi) WBPaper00004402; (RNAi) WBPaper00006395
- bli-5: (allele) WBPaper00005747
- blmp-1: (allele) WBPaper00000427; (allele) WB:WBVar00249587; (RNAi) WBPaper00005654; 2 more
- bus-19: (allele) WB:WBVar00145049; (allele) WB:WBVar00145057; (RNAi) WBPaper00028877
- bus-24: (RNAi) WBPaper00006395
- bus-8B: (RNAi) WBPaper00006395; (RNAi) WBPaper00045573
- C01B10.11: (RNAi) WBPaper00006395
- C01G10.20: (allele) WB:WBVar00143591
- C03D6.1: (RNAi) WBPaper00006395
- C03H5.10: (RNAi) WBPaper00004402; (RNAi) WBPaper00006395
- C17B7.4: (RNAi) WBPaper00029258
- C25D7.12: (allele) WBPaper00001691
- C25D7.19: (allele) WBPaper00001691; (allele) WB:WBVar00143591
- C27F2.10: (RNAi) WBPaper00006395
- C32D5.12 (3-beta hydroxysteroid dehydrogenase/isomerase domain-containing protein): (RNAi) WBPaper00006395
- C37A2.t1: (RNAi) WBPaper00029258
- C39F7.1: (RNAi) WBPaper00006395
- C41C4.16: (RNAi) WBPaper00005654
- C41C4.17: (RNAi) WBPaper00005654
- C48E7.1: (RNAi) WBPaper00036429
- C49A1.11 (ncRNA): (allele) WBPaper00026796
- calu-1: (allele) WBPaper00035135
- cap-2: (RNAi) WBPaper00005654
- capg-1: (RNAi) WBPaper00004402; (RNAi) WBPaper00006395; (RNAi) WBPaper00025054; 2 more
- ccf-1: (RNAi) WBPaper00026675
- ccm-3: (RNAi) WBPaper00005654
- cdk-12: (RNAi) WBPaper00005654
- cdk-4: (RNAi) WBPaper00006395
- cdk-8: (allele) WBPaper00048990; (RNAi) WBPaper00006395
- ceh-13 (Homeobox protein ceh-13): (RNAi) WBPaper00005654; (RNAi) WBPaper00029258
- ceh-20: (RNAi) WBPaper00004403
- ceh-27: (RNAi) WBPaper00029258
- cel-1 (mRNA guanylyltransferase): (RNAi) WBPaper00004402; (RNAi) WBPaper00006395
- clec-1: (RNAi) WBPaper00005654; (RNAi) WBPaper00029258
- clec-38 (C-type lectin domain-containing protein 38): (RNAi) WBPaper00031828
- clpp-1 (ATP-dependent Clp protease proteolytic subunit 1, mitochondrial): (RNAi) WBPaper00006395
- cog-1 (Homeobox domain-containing protein): (allele) WBPaper00030973
- col-110: (RNAi) WBPaper00006395
- col-114: (RNAi) WBPaper00006395
- col-117: (RNAi) WBPaper00006395
- col-122: (RNAi) WBPaper00006395
- col-125: (RNAi) WBPaper00006395
- col-154: (RNAi) WBPaper00006395
- col-155: (RNAi) WBPaper00006395
- col-157: (RNAi) WBPaper00006395
- col-17: (RNAi) WBPaper00006395; (RNAi) WBPaper00024497
- col-183: (RNAi) WBPaper00026769
- col-3: (RNAi) WBPaper00006395
- col-34: (RNAi) WBPaper00006395
- col-38: (RNAi) WBPaper00005654
- col-44: (RNAi) WBPaper00006395
- col-73: (RNAi) WBPaper00006395
- col-84: (RNAi) WBPaper00029258
- col-90: (RNAi) WBPaper00006395
- col-92: (RNAi) WBPaper00006395
- col-93: (RNAi) WBPaper00006395
- col-94: (RNAi) WBPaper00006395
- col-97: (RNAi) WBPaper00006395
- col-98: (RNAi) WBPaper00006395
- cpsf-1: (RNAi) WBPaper00029258
- csnk-1: (RNAi) WBPaper00004402
- cus-2: (RNAi) WBPaper00004402
- cut-1 (Cuticlin-1): (RNAi) WBPaper00025242
- cut-3 (Cuticlin-3): (RNAi) WBPaper00025242
- cut-5: (RNAi) WBPaper00025242
- cut-6: (RNAi) WBPaper00025242; (RNAi) WBPaper00006072
- cuti-1: (RNAi) WBPaper00006395; (RNAi) WBPaper00033062
- cye-1: (RNAi) WBPaper00029258
- cyh-1: (RNAi) WBPaper00006395
- cyp-42A1: (RNAi) WBPaper00029258
- D2045.9 (Glycosyltransferase 25 family member): (RNAi) WBPaper00045573
- dbd-2: (allele) WB:WBVar00143509
- dex-1: (allele) WBPaper00055641
- die-1: (allele) WBPaper00030973
- din-1: (RNAi) WBPaper00027756
- dlc-1: (RNAi) WBPaper00005654; (RNAi) WBPaper00006395
- doxa-1: (allele) WBPaper00041607
- dpl-1: (RNAi) WBPaper00037678
- dpy-1: (allele) WBPaper00000031; (RNAi) WBPaper00006395; (RNAi) WBPaper00053771
- dpy-10: (RNAi) WBPaper00005654; (RNAi) WBPaper00006395; (RNAi) WBPaper00025054; 4 more
- dpy-11 (Thioredoxin-related transmembrane protein 1): (allele) WBPaper00000465; (allele) WBPaper00005177; (allele) WBPaper00005747; 8 more
- dpy-13: (allele) WBPaper00000031; (allele) WBPaper00005747; (RNAi) WBPaper00004651; 5 more
- dpy-14: (allele) WBPaper00000031; (allele) WBPaper00067166
- dpy-17: (allele) WBPaper00000031; (allele) WB:WBVar00095008; (RNAi) WBPaper00004403; 2 more
- dpy-18: (allele) WBPaper00000031; (allele) WBPaper00001328; (RNAi) WBPaper00006395; 2 more
- dpy-19: (allele) WB:WBVar00143868
- dpy-2: (allele) WBPaper00000031; (allele) WBPaper00000465; (allele) WBPaper00005747; 4 more
- dpy-20: (allele) WBPaper00000813; (allele) WBPaper00002182; (allele) WB:WBVar00054222; 7 more
- dpy-21: (allele) WBPaper00000666; (allele) WBPaper00001077
- dpy-22: (allele) WBPaper00001011; (RNAi) WBPaper00024228; (RNAi) WBPaper00027756; 1 more
- dpy-23: (allele) WBPaper00031356; (RNAi) WBPaper00005654; (RNAi) WBPaper00004278
- dpy-26: (allele) WBPaper00000666; (allele) WBPaper00001011
- dpy-27 (Chromosome condensation protein dpy-27): (allele) WBPaper00001011; (RNAi) WBPaper00005599; (RNAi) WBPaper00005654; 4 more
- dpy-28: (allele) WBPaper00001011; (allele) WBPaper00001077; (RNAi) WBPaper00004403; 2 more
- dpy-3: (allele) WBPaper00000031; (allele) WBPaper00000465; (allele) WBPaper00064435; 5 more
- dpy-30: (RNAi) WBPaper00005654
- dpy-4: (allele) WBPaper00000465; (RNAi) WBPaper00005654; (RNAi) WBPaper00006395; 2 more
- dpy-5: (allele) WBPaper00000031; (RNAi) WBPaper00004651; (RNAi) WBPaper00024497; 3 more
- dpy-6: (allele) WBPaper00005927; (RNAi) WBPaper00005654; (RNAi) WBPaper00006395; 1 more
- dpy-7: (allele) WBPaper00000031; (allele) WBPaper00000465; (allele) WBPaper00005747; 6 more
- dpy-8: (allele) WBPaper00000031; (allele) WBPaper00000465; (allele) WB:WBVar00242678; 3 more
- dpy-9: (allele) WBPaper00000031; (RNAi) WBPaper00005654; (RNAi) WBPaper00006395; 3 more
- dre-1: (RNAi) WBPaper00029151
- duox-2: (RNAi) WBPaper00004841; (RNAi) WBPaper00005747
- dyrb-1: (allele) WB:WBVar00251494
- eaf-1: (allele) WBPaper00040146
- eat-3: (RNAi) WBPaper00005654
- eat-6: (allele) WBPaper00001709
- eff-1 (Protein kinase domain-containing protein): (allele) WBPaper00005122
- egl-10: (allele) WBPaper00001133
- egl-18: (RNAi) WBPaper00004833
- egl-19: (allele) WBPaper00001709; (allele) WBPaper00002305
- egl-27: (RNAi) WBPaper00040284; (RNAi) WBPaper00027756
- egl-28: (allele) WB:WBVar00089601
- egl-40: (allele) WB:WBVar00089623
- egl-45: (RNAi) WBPaper00024497
- egl-50: (allele) WBPaper00001133
- eif-1: (RNAi) WBPaper00006395
- eif-2Bbeta: (RNAi) WBPaper00006395; (RNAi) WBPaper00029258
- eif-2Bepsilon: (RNAi) WBPaper00005654
- eif-2beta: (RNAi) WBPaper00006395
- eif-2gamma: (RNAi) WBPaper00004402; (RNAi) WBPaper00006395
- eif-3.F: (RNAi) WBPaper00005654; (RNAi) WBPaper00024497
- eif-3.G: (RNAi) WBPaper00005654
- ekl-7: (RNAi) WBPaper00004402; (RNAi) WBPaper00006395; (RNAi) WBPaper00036429
- emb-11: (allele) WB:WBVar00145353
- emb-32: (allele) WB:WBVar00145387
- epi-1: (RNAi) WBPaper00005654
- erm-1: (RNAi) WBPaper00025054
- etr-1: (RNAi) WBPaper00005654
- exoc-8: (RNAi) WBPaper00006395
- eya-1: (allele) WBPaper00026796; (RNAi) WBPaper00026796
- F11A10.5: (RNAi) WBPaper00029258
- F13C5.1: (RNAi) WBPaper00036429
- F26D10.24 (ncRNA): (RNAi) WBPaper00026635
- F27C1.2: (RNAi) WBPaper00006395
- F42A8.1: (RNAi) WBPaper00005654
- F49C12.11: (RNAi) WBPaper00005654
- F49C12.12 (DUF1648 domain-containing protein;Ribonuclease kappa): (RNAi) WBPaper00005654
- F53A2.9: (RNAi) WBPaper00006051
- F53A3.7: (RNAi) WBPaper00025129; (RNAi) WBPaper00032174
- F53G12.18: (RNAi) WBPaper00004841
- F54D5.5: (RNAi) WBPaper00005654
- F54E7.10: (RNAi) WBPaper00006395
- F54E7.11: (RNAi) WBPaper00006395
- far-1: (RNAi) WBPaper00005654
- fat-3: (RNAi) WBPaper00005654
- fat-5: (allele) WB:WBVar00249468
- fcho-1: (allele) WBPaper00045908
- fli-1: (allele) WBPaper00031889
- gck-4: (RNAi) WBPaper00029258
- gei-13: (RNAi) WBPaper00005654; (RNAi) WBPaper00006395
- gei-17: (RNAi) WBPaper00004402
- gex-2 (Cytoplasmic FMR1-interacting protein homolog): (RNAi) WBPaper00032090
- gfi-2 (ANK_REP_REGION domain-containing protein): (RNAi) WBPaper00004402
- glb-12: (RNAi) WBPaper00006395
- glf-1: (RNAi) WBPaper00005654; (RNAi) WBPaper00006395; (RNAi) WBPaper00024497
- gtf-2E2: (RNAi) WBPaper00005654; (RNAi) WBPaper00006395
- H06I04.8: (RNAi) WBPaper00029258
- H06I04.9: (RNAi) WBPaper00029258
- hbl-1: (RNAi) WBPaper00004651; (RNAi) WBPaper00005654; (RNAi) WBPaper00006395; 1 more
- hgrs-1: (RNAi) WBPaper00005654
- him-8: (allele) WBPaper00001077
- hlh-1: (allele) WBPaper00025190; (RNAi) WBPaper00004597; (RNAi) WBPaper00003005
- hmg-1.2 (High mobility group protein 1.2): (RNAi) WBPaper00027756
- hmg-3: (RNAi) WBPaper00005654
- hmp-2: (RNAi) WBPaper00004402; (RNAi) WBPaper00005599
- hmr-1: (RNAi) WBPaper00004402
- hnd-1: (allele) WBPaper00025190
- hpo-34: (RNAi) WBPaper00029258
- hsp-1: (RNAi) WBPaper00026635
- hsp-3: (RNAi) WBPaper00006395
- icd-2: (RNAi) WBPaper00004402
- idha-1: (RNAi) WBPaper00006395
- ifc-2: (RNAi) WBPaper00004761
- imp-2: (RNAi) WBPaper00024460
- kdin-1 (KAP NTPase domain-containing protein): (RNAi) WBPaper00005654; (RNAi) WBPaper00006395; (RNAi) WBPaper00024370
- kin-10: (RNAi) WBPaper00006395
- kin-18: (RNAi) WBPaper00005599
- kin-2: (RNAi) WBPaper00004651; (RNAi) WBPaper00005654
- klp-20: (allele) WB:WBVar00143413
- krr-1: (RNAi) WBPaper00005599
- lam-1: (RNAi) WBPaper00005654
- larp-1: (RNAi) WBPaper00029258
- let-19: (RNAi) WBPaper00024228
- let-381: (RNAi) WBPaper00006395
- let-40: (allele) WB:WBVar00089067
- let-421: (allele) WBPaper00001474
- let-428: (allele) WBPaper00001474
- let-49: (RNAi) WBPaper00006395
- let-502: (allele) WBPaper00004448; (RNAi) WBPaper00004402; (RNAi) WBPaper00006395; 1 more
- let-520: (allele) WBPaper00002829
- let-526: (RNAi) WBPaper00028984
- let-552: (allele) WB:WBVar00144870
- let-607 (CREB-H transcription factor homolog let-607): (RNAi) WBPaper00004402; (RNAi) WBPaper00006395
- let-611: (RNAi) WBPaper00006395
- let-725: (allele) WB:WBVar00144875
- lgc-35: (allele) WB:WBVar00250437
- lido-11: (RNAi) WBPaper00006395
- lin-12: (allele) WBPaper00031590
- lin-26: (allele) WBPaper00000762
- lin-41: (allele) WBPaper00031590; (RNAi) WBPaper00006395
- lin-42: (RNAi) WBPaper00006395; (RNAi) WBPaper00025054
- linc-109: (RNAi) WBPaper00004402
- lpr-3 (Lipocalin domain-containing protein): (RNAi) WBPaper00005152
- lrp-1: (RNAi) WBPaper00006395; (RNAi) WBPaper00024460
- lsy-21: (allele) WBPaper00030973
- lsy-27 (Zinc finger protein lsy-27): (allele) WBPaper00030973
- M195.2: (RNAi) WBPaper00005654
- mab-7 (Protein male abnormal 7): (allele) WB:WBVar00144142
- mag-1: (RNAi) WBPaper00004402; (RNAi) WBPaper00006395; (RNAi) WBPaper00024497
- mbk-2: (RNAi) WBPaper00005599
- mboa-6: (RNAi) WBPaper00025129; (RNAi) WBPaper00032174
- mdt-11: (RNAi) WBPaper00006395
- mdt-17: (RNAi) WBPaper00006395
- mdt-18: (RNAi) WBPaper00005599; (RNAi) WBPaper00006395
- mdt-22 (Mediator of RNA polymerase II transcription subunit 22): (RNAi) WBPaper00006395
- mdt-30: (RNAi) WBPaper00006395
- mec-14: (RNAi) WBPaper00029258
- mel-26: (RNAi) WBPaper00006395
- mex-6: (RNAi) WBPaper00005654
- mgrn-1: (RNAi) WBPaper00006395
- mig-15: (allele) WBPaper00006110
- mlt-7: (allele) WB:WBVar00250758; (RNAi) WBPaper00006395
- mog-1: (RNAi) WBPaper00005654
- mog-3: (RNAi) WBPaper00005599
- mom-2: (RNAi) WBPaper00005654
- mrck-1: (RNAi) WBPaper00006395
- mtm-6: (RNAi) WBPaper00006051
- mup-1: (allele) WB:WBVar00144829
- mxl-1: (RNAi) WBPaper00037678
- nemt-1: (RNAi) WBPaper00005654
- nhr-23: (RNAi) WBPaper00004402; (RNAi) WBPaper00006395; (RNAi) WBPaper00024664; 2 more
- nhr-26: (RNAi) WBPaper00037678
- nipi-3: (allele) WBPaper00031666
- nkb-1: (RNAi) WBPaper00006395
- nlp-48 (Neuropeptide-Like Protein): (RNAi) WBPaper00036429
- nmy-1: (RNAi) WBPaper00005654; (RNAi) WBPaper00006149
- noca-1: (RNAi) WBPaper00025054
- nosr-1: (RNAi) WBPaper00004651
- npp-20: (RNAi) WBPaper00006395
- nrf-6: (RNAi) WBPaper00005654
- nspd-5: (RNAi) WBPaper00004769
- nssp-35: (RNAi) WBPaper00037678
- nstp-3: (RNAi) WBPaper00029258
- nsy-4: (RNAi) WBPaper00006395
- pat-9: (RNAi) WBPaper00005654
- pdi-2: (RNAi) WBPaper00006395; (RNAi) WBPaper00030802
- pdi-3: (RNAi) WBPaper00005704
- pdl-1: (allele) WBPaper00003251
- phb-2 (Mitochondrial prohibitin complex protein 2): (RNAi) WBPaper00005654
- phy-3: (RNAi) WBPaper00005422
- pigb-1: (RNAi) WBPaper00006395
- pole-2: (RNAi) WBPaper00005654
- ptr-25: (RNAi) WBPaper00004403
- ptr-4: (RNAi) WBPaper00006395
- pun-1: (allele) WB:WBVar00054647
- pygo-1: (RNAi) WBPaper00005654
- qid-6: (allele) WBPaper00006110
- R07E5.7: (RNAi) WBPaper00004403
- R144.11: (RNAi) WBPaper00029258
- R144.18: (RNAi) WBPaper00029258
- R144.3: (RNAi) WBPaper00006395
- rab-1: (RNAi) WBPaper00006395
- rab-7: (RNAi) WBPaper00005654; (RNAi) WBPaper00006395; (RNAi) WBPaper00028972
- rac-2: (RNAi) WBPaper00005004
- rbd-1: (RNAi) WBPaper00005532
- rgr-1: (RNAi) WBPaper00036429
- rhgf-2: (allele) WBPaper00047112
- rnp-2: (allele) WBPaper00054464
- rol-1: (allele) WBPaper00000465
- rol-6: (RNAi) WBPaper00005654; (RNAi) WBPaper00006395; (RNAi) WBPaper00040284
- rpl-5: (RNAi) WBPaper00005654
- rpl-9 (Large ribosomal subunit protein uL6): (RNAi) WBPaper00024497
- rpm-1: (allele) WBPaper00004147
- rps-12: (RNAi) WBPaper00006395
- rps-17: (RNAi) WBPaper00004402; (RNAi) WBPaper00006395
- rps-26: (RNAi) WBPaper00004402; (RNAi) WBPaper00006395
- rps-27A: (RNAi) WBPaper00029258
- rps-29: (RNAi) WBPaper00004403
- rps-9: (RNAi) WBPaper00005654
- rsa-1: (RNAi) WBPaper00006395
- rsl-24D1: (RNAi) WBPaper00006395
- rsp-2: (RNAi) WBPaper00003988
- rsp-4: (RNAi) WBPaper00003988
- rsp-6: (RNAi) WBPaper00003988
- sand-1: (allele) WBPaper00028972
- sas-4: (RNAi) WBPaper00005654
- sdc-2 (Sex determination and dosage compensation protein sdc-2): (allele) WBPaper00001171; (RNAi) WBPaper00005654; (RNAi) WBPaper00006395; 1 more
- sdc-3: (allele) WBPaper00001691; (allele) WB:WBVar00275325; (RNAi) WBPaper00005599
- sdz-24: (RNAi) WBPaper00029258
- sdz-30: (RNAi) WBPaper00006395
- sec-10: (RNAi) WBPaper00005654
- sec-24.2: (RNAi) WBPaper00005654
- sec-8: (RNAi) WBPaper00006395
- sex-1: (allele) WBPaper00003262; (RNAi) WBPaper00005654; (RNAi) WBPaper00006395; 2 more
- sex-2: (allele) WBPaper00030931
- skpo-1: (allele) WBPaper00044963
- sma-1: (allele) WBPaper00040002; (RNAi) WBPaper00006395
- sma-2: (allele) WB:WBVar00143257
- sma-3: (allele) WB:WBVar00143246
- sma-4: (RNAi) WBPaper00005654; (RNAi) WBPaper00006395
- sma-6 (Serine/threonine-protein kinase receptor sma-6): (RNAi) WBPaper00006395
- smgl-2: (RNAi) WBPaper00005654; (RNAi) WBPaper00006395
- smo-1: (RNAi) WBPaper00006395
- snt-2: (RNAi) WBPaper00004403
- spc-1 (Spectrin alpha chain): (RNAi) WBPaper00005654
- spon-1: (allele) WBPaper00032007
- sptf-3: (RNAi) WBPaper00006395
- sqt-1: (allele) WBPaper00000465; (allele) WBPaper00000906; (allele) WBPaper00005747; 2 more
- sqt-2: (allele) WBPaper00000465; (allele) WBPaper00005747
- sqt-3: (allele) WBPaper00000031; (allele) WBPaper00000465; (allele) WBPaper00000906; 5 more
- sri-57: (RNAi) WBPaper00006395
- srpa-72: (RNAi) WBPaper00006395
- suco-1: (RNAi) WBPaper00006395
- sup-17: (allele) WB:WBVar00089416; (allele) WB:WBVar00090080
- suro-1: (RNAi) WBPaper00006395
- T07F8.4: (RNAi) WBPaper00029258
- T14B4.19: (allele) WBPaper00000031; (allele) WBPaper00000465; (RNAi) WBPaper00005654; 6 more
- T24B8.7: (RNAi) WBPaper00006395
- T25G3.3: (RNAi) WBPaper00006395
- T26G10.1: (RNAi) WBPaper00005599
- taf-1: (RNAi) WBPaper00004402; (RNAi) WBPaper00005654
- taf-10: (RNAi) WBPaper00006395
- tfg-1: (RNAi) WBPaper00004402; (RNAi) WBPaper00006395
- thoc-2: (RNAi) WBPaper00004403
- tmem-131: (RNAi) WBPaper00005654; (RNAi) WBPaper00006395
- tmem-39: (allele) WBPaper00060994; (RNAi) WBPaper00006395
- tni-1: (RNAi) WBPaper00006395
- top-1: (RNAi) WBPaper00006395
- tpst-1: (RNAi) WBPaper00024673
- trmt-6: (RNAi) WBPaper00006395
- trpp-3: (RNAi) WBPaper00004403; (RNAi) WBPaper00025054
- trpp-8 (Trafficking protein particle complex subunit 8): (RNAi) WBPaper00006395
- tsp-15: (allele) WBPaper00024872; (RNAi) WBPaper00024872
- tth-1: (allele) WBPaper00023907
- twk-18: (allele) WBPaper00002305
- uaf-1: (allele) WBPaper00035439
- ulp-4: (RNAi) WBPaper00005654
- umps-1: (allele) WBPaper00000565
- unc-100: (allele) WB:WBVar00248851
- unc-104: (RNAi) WBPaper00040284
- unc-105: (allele) WBPaper00002305
- unc-116: (RNAi) WBPaper00005654; (RNAi) WBPaper00006395
- unc-119: (allele) WB:WBVar00144850
- unc-120: (allele) WBPaper00025190
- unc-14: (allele) WB:WBVar00142939
- unc-27: (allele) WB:WBVar00142999
- unc-32: (RNAi) WBPaper00040284
- unc-33: (allele) WB:WBVar00143034
- unc-38 (Acetylcholine receptor subunit alpha-type unc-38): (allele) WB:WBVar00143072
- unc-39: (allele) WB:WBVar00143068
- unc-4: (allele) WBPaper00044045
- unc-40 (Netrin receptor unc-40): (allele) WB:WBVar00143078
- unc-41: (RNAi) WBPaper00040284
- unc-43: (allele) WBPaper00002305
- unc-44: (allele) WB:WBVar00143148; (RNAi) WBPaper00006395
- unc-51: (allele) WBPaper00002050
- unc-53: (allele) WB:WBVar00143183
- unc-58: (allele) WBPaper00002305
- unc-62: (allele) WB:WBVar00143365; (RNAi) WBPaper00005654
- unc-64: (allele) WB:WBVar00143056
- unc-73: (allele) WB:WBVar00143616
- unc-76: (allele) WB:WBVar00143591
- unc-85: (RNAi) WBPaper00040284
- unc-89: (RNAi) WBPaper00040284
- unc-90: (allele) WBPaper00002305
- usp-50: (RNAi) WBPaper00025054
- vab-9: (allele) WB:WBVar00144274
- vgln-1: (RNAi) WBPaper00005654
- vha-12: (allele) WBPaper00040818
- vha-6: (RNAi) WBPaper00005654
- vps-16: (RNAi) WBPaper00004403; (RNAi) WBPaper00005654
- vps-18: (allele) WBPaper00032272
- vps-20: (RNAi) WBPaper00026641
- vps-33.1: (allele) WB:WBVar00249375
- vps-35: (allele) WBPaper00048950; (RNAi) WBPaper00048950
- vps-39: (allele) WB:WBVar00251168
- W03C9.5: (RNAi) WBPaper00005654; (RNAi) WBPaper00006395
- W06D12.8: (allele) WB:WBVar00249468
- wbp-11: (RNAi) WBPaper00005654
- wht-2: (RNAi) WBPaper00025054
- wrn-1: (RNAi) WBPaper00024206
- wve-1: (RNAi) WBPaper00006395
- xol-1: (allele) WBPaper00001077
- Y27F2A.11: (RNAi) WBPaper00006395
- Y47G6A.18: (RNAi) WBPaper00006395
- Y52B11B.1: (RNAi) WBPaper00004651
- Y69A2AR.32: (RNAi) WBPaper00004651
- zag-1: (RNAi) WBPaper00037678
- ZC262.7: (RNAi) WBPaper00005654; (RNAi) WBPaper00006395
- ZK1127.5: (RNAi) WBPaper00005599; (RNAi) WBPaper00036429
- zyg-8: (RNAi) WBPaper00025054

Phenotype: dumpy
Worms are shorter and stouter than control animals at the same developmental stage.
Identifier: WBPhenotype:0000583
Parent terms: is a body length variant; is a body width variant
